# Niemann-Pick disease type B

Organism: Xenopus laevis
Source: Alliance of Genome Resources disease annotations
Evidence codes: IEA electronic annotation

A Niemann-Pick disease characterized by visceral involvement only and survival into adulthood that has material basis in an autosomal recessive mutation of the SMPD1 gene on chromosome 11p15.4.

Associated genes (1):
- smpd1.L (sphingomyelin phosphodiesterase 1 L homeolog): implicated via orthology, IEA based on SMPD1 (Hsa)

Identifier: DOID:0070112
Synonyms: acid sphingomyelinase deficiency, visceral type; Niemann Pick's disease type B; Niemann-Pick disease, adult non neuronopathic; Niemann-Pick disease, non neuronopathic type; Niemann-Pick disease, visceral; sphingomyelin/cholesterol lipidosis
Parent terms: is a Niemann-Pick disease
